Set: PPAN
Species: Homo sapiens
Database: Enrichr library huMAP
Set type: proteins that physically interact with the named protein or belong to its complex
Resource: http://proteincomplexes.org/

Genes (88):
DDX21, FTSJ3, RBM19, GTPBP4, DDX24, DDX31, RPL15, DHX57, ZC3HAV1, RPS5, SPTY2D1, RRP9, NOP56, ZNF22, DKC1, RPS24, UPF1, IMP4, NOP16, NOL12, PES1, GAR1, LARP1, RPS13, MYBBP1A,
EBNA1BP2, RSL1D1, BOP1, RBM28, NIFK, RRS1, KRI1, DHX30, RRP1B, PABPC4, STAU2, LIN28B, NSA2, NIP7, LLPH, IMP3, SF3B2, RPL7L1, CHLSN, BRIX1, RPL26L1, ZC3H8, ZNF771, REXO4, RPL17,
MRPS26, ZCCHC3, MRPS22, NOC3L, FYTTD1, POP1, GNL2, ZNF512, DDX27, RRP8, SURF6, LYAR, RPF2, GLYR1, MRTO4, NOP53, MOV10, NKRF, HERC5, CCDC137, MPHOSPH10, BMS1, RBM34, LARP7, NSD2,
SRP72, DDX18, XRN2, TENT4B, TSR1, GZF1, TTF1, RPL26, CCDC86, GNL3, DDX56, RRP12, PURA
